Transcription factor: HMGA2 (high mobility group AT-hook 2)
Species: Homo sapiens
Database: ChEA3 tissue library, circulatory
Content: genes co-expressed with the factor in samples of this tissue

Co-expressed genes (300):
ITGA2, B4GALT6, BMAL2, NLN, GSPT1, PLK4, NIPA2, CIP2A, IGF2BP3, CEP170, ABCE1, DKK1, NCAPG, GEMIN5, RAI14, SRPK1, PSMD2, MYO10, DDIAS, PGM2, CDC25A, ADGRL4, CAPN2, SHCBP1, KNL1,
EXTL2, TPM3, ANLN, ZWILCH, CCDC15, CUL2, POLR3A, ARHGAP11A, MSN, CHEK1, PAICS, CCNA2, MCM10, PLAA, BUB1B, RECQL, CEP55, UTP20, NDC1, CDCA2, DTL, HEATR1, PSMD1, MCM4, KIF11,
NUP205, USP10, ERLIN1, SGO2, HMMR, ASPM, STEAP1B, DEPDC1, MRPL19, RRP1B, FANCI, FANCB, SLC25A24, KIAA1549L, TFDP1, WDHD1, CEP170P1, GOLM1, LAMC2, MARS2, CUL4B, KIF14, STYK1, PDSS1, PKIA,
POLR3G, LRP8, BRIP1, GALNT7, PARPBP, ALX1, ERCC6L, HSPD1, CLSPN, NUP50, TTK, NOL11, CSE1L, CENPE, DIAPH3, MAD2L1, BCHE, MYO5A, YWHAQ, PRC1, LRPPRC, POLQ, CENPO, NCAPD3, SMURF2,
SPDL1, SKA3, PDCD11, NETO2, RFC3, ZW10, DHX15, GNPNAT1, ETV5, PITRM1, DNA2, NCS1, MTPN, TCP1, MYOF, CENPI, ZNF175, C10orf88, MET, GINS1, MCMBP, USP7, KNSTRN, CKAP2L, NRAS,
BLM, SMC2, UHRF1, NUF2, DNMT1, NUP153, PBK, FARSB, EIF4G1, SUPT16H, CAD, HDAC2, DPY19L1, PRR11, BMS1, TENM3, TOPBP1, DARS2, UBE3C, BZW1, FBXO45, SEC14L1P1, CENPF, LMNB2, ZNF887P,
BUB1, ADSS2, ULBP3, RRM1, MELK, ANXA2, RPL23AP33, YWHAG, ZBED4, ETV4, NSD2, PPAT, MLEC, NEIL3, SLC20A1, URB2, DHX9, LMNB1, TNFSF15, POP1, RBL1, PFAS, CHAF1A, IPO5, EMC1,
POLR2B, NAA15, MTHFD1, RP11-121C1.1, KIF23, WBP1LP10, PDIA6, FAR2, HASPIN, PPP2CA, RP11-478L17.1, KPNB1, SMARCC1, HAUS2, TOP2A, QSOX2, DHX57, KIF18A, CASP3, TIPIN, DHFR, TTLL12, DCBLD2, NUDCD1, OR4F14P,
KIF24, SGO1, XPO5, PRPF4, RALA, GABRQ, RPSAP52, RARB, ANAPC1, C4orf46, ADAMTSL1, BRCA1, DLGAP5, C1GALT1C1, CCT8, RFWD3, MCM6, PRKAR2A, HNRNPC, LSG1, VGF, ETF1, STIP1, CD59, TICRR,
MSANTD3, DNMBP, ECT2, STARD3NL, NFYA, CENPN, PSMD11, KIF15, RRM2, MPP4, FKBP4, LRRC59, VRK2, ZDHHC13, CHRNA5, ZNF823, LRRC40, ZNF367, RP11-381E24.1, TSR1, HSPA8, NOLC1, CKAP2, THNSL1, PTGES3P5,
CDC27, ABCB10, STIL, CCND1, CDK1, RAD23BP3, RRS1, CCDC86, PTPRK, POLR1A, PUS7, CBX1, EXO1, FIGNL1, GNG12, NOP14, GAMTP2, TFAM, E2F7, NRCAM, MAPKAP1, HELLS, ICMT, ADTRP, CSNK2A1,
VDAC1, PIGW, XRCC5, CAPRIN1, FBXO5, SLC35B4, RMI2, PPIL1, NCEH1, JPT2, POLR1G, ODAD2, DCLRE1A, UTP25, HMGA1, CCT6A, ACLY, GTF2H3, TIPE3, KMT5A, REP15, MRPL15, SLC35F2, ECD, GABRA5
